Organism: Homo sapiens
Source: GenCC gene-disease validity submissions

Genes (1):
- ACD (ACD shelterin complex subunit and telomerase recruitment factor): definitive (semidominant, ClinGen) PMID:15537664 PMID:25128433; strong (semidominant, PanelApp Australia) PMID:24316971 PMID:25205116

Disease: ACD-related short telomere syndrome
Identifier: MONDO:0100569
